positive regulation of insulin-like growth factor receptor signaling pathway
Macaca mulatta, Gene Ontology annotations

Any process that increases the frequency, rate or extent of insulin-like growth factor receptor signaling.

Identifier: GO:0043568
Synonyms: positive regulation of IGF receptor signaling pathway; positive regulation of IGF receptor signalling pathway; positive regulation of insulin-like growth factor receptor signalling pathway; up regulation of insulin-like growth factor receptor signaling pathway; up-regulation of insulin-like growth factor receptor signaling pathway; upregulation of insulin-like growth factor receptor signaling pathway
Parent terms: is a positive regulation of signal transduction; is a regulation of insulin-like growth factor receptor signaling pathway
Regulates: positively regulates insulin-like growth factor receptor signaling pathway
Aspect: biological process
Evidence codes: IEA electronic annotation

Genes annotated directly (2):
- IGF1 (insulin like growth factor 1): involved in, IEA
- WNT1 (Wnt family member 1): involved in, IEA
